Organism: Homo sapiens
Source: DGIdb

Targets (21):
- ALDH1A1 (aldehyde dehydrogenase 1 family member A1): DTC
- ALOX15B (arachidonate 15-lipoxygenase type B): DTC
- ALPL (alkaline phosphatase, biomineralization associated): DTC
- BAZ2B (bromodomain adjacent to zinc finger domain 2B): DTC
- CYP1A2 (cytochrome P450 family 1 subfamily A member 2): DTC
- CYP2C9 (cytochrome P450 family 2 subfamily C member 9): DTC
- CYP3A4 (cytochrome P450 family 3 subfamily A member 4): DTC
- EHMT2 (euchromatic histone lysine methyltransferase 2): DTC
- FEN1 (flap structure-specific endonuclease 1): DTC
- HPGD (15-hydroxyprostaglandin dehydrogenase): DTC
- HSD17B10 (hydroxysteroid 17-beta dehydrogenase 10): DTC
- JAK2 (Janus kinase 2): DTC
- KDM4C (lysine demethylase 4C): DTC
- KDM4E (lysine demethylase 4E): DTC
- L3MBTL1 (L3MBTL histone methyl-lysine binding protein 1): DTC
- MAPT (microtubule associated protein tau): DTC
- NFKB1 (nuclear factor kappa B subunit 1): DTC
- POLH (DNA polymerase eta): DTC
- POLK (DNA polymerase kappa): DTC
- RGS4 (regulator of G protein signaling 4): DTC
- VDR (vitamin D receptor): DTC

Compound: TYRPHOSTIN 23
